# toxic shock syndrome

Organism: Danio rerio
Source: Alliance of Genome Resources disease annotations
Evidence codes: IEA electronic annotation

A commensal bacterial infectious disease that results in infection, has material basis in Streptococcus pyogenes or has material basis in Staphylococcus aureus, which produce toxins that are absorbed systemically and produce the systemic manifestations. The infection has symptom fever, has symptom rash, has symptom hypotension, has symptom multiorgan failure, has symptom desquamation, has symptom vomiting, has symptom diarrhea, has symptom headache, and has symptom nonfocal neurologic abnormalities.

Associated genes (55):
- ace (angiotensin I converting enzyme (peptidyl-dipeptidase A) 1): implicated via orthology, IEA based on ACE (Hsa)
- admb (adrenomedullin b): implicated via orthology, IEA based on Adm (Rno)
- adrb2a (adrenoceptor beta 2, surface a): implicated via orthology, IEA based on ADRB2 (Hsa)
- adrb2b (adrenoceptor beta 2, surface b): implicated via orthology, IEA based on ADRB2 (Hsa)
- cckbrb (cholecystokinin B receptor b): marker via orthology, IEA based on Cckbr (Rno)
- ccl38.1 (chemokine (C-C motif) ligand 38, duplicate 1): marker via orthology, IEA based on CCL2 (Hsa)
- ccl38.6 (chemokine (C-C motif) ligand 38, duplicate 6): marker via orthology, IEA based on CCL2 (Hsa)
- eno2 (enolase 2): marker via orthology, IEA based on Eno2 (Rno)
- f2 (coagulation factor II, thrombin): marker via orthology, IEA based on F2 (Hsa)
- hbl1 (hexose-binding lectin 1): implicated via orthology, IEA based on MBL2 (Hsa)
- hbl2 (hexose-binding lectin 2): implicated via orthology, IEA based on MBL2 (Hsa)
- hbl4 (hexose-binding lectin 4): implicated via orthology, IEA based on MBL2 (Hsa)
- hmox1a (heme oxygenase 1a): implicated via orthology, IEA based on Hmox1 (Rno)
- hsp70.1 (heat shock cognate 70-kd protein, tandem duplicate 1): implicated via orthology, IEA based on HSPA1B (Hsa)
- hsp70.3 (heat shock cognate 70-kd protein, tandem duplicate 3): implicated via orthology, IEA based on HSPA1B (Hsa)
- hsp70l (heat shock cognate 70-kd protein, like): implicated via orthology, IEA based on HSPA1B (Hsa)
- hspa1b (heat shock protein family A (Hsp70) member 1B): implicated via orthology, IEA based on HSPA1B (Hsa)
- ido1 (indoleamine 2,3-dioxygenase 1): marker via orthology, IEA based on IDO1 (Hsa)
- ifng1 (interferon gamma 1): marker via orthology, IEA based on IFNG (Hsa)
- ifng1r (interferon gamma related): marker via orthology, IEA based on IFNG (Hsa)
- il10 (interleukin 10): implicated via orthology, IEA based on IL10 (Hsa)
- il1fma (interleukin-1 family member A): implicated via orthology, IEA based on IL1RN (Hsa)
- il20 (interleukin 20): marker via orthology, IEA based on IL19 (Hsa)
- mbl2 (mannose binding lectin 2): implicated via orthology, IEA based on MBL2 (Hsa)
- mc2r (melanocortin 2 receptor): marker via orthology, IEA based on Mc2r (Rno)
- mhc2d8.45b1 (major histocompatibility complex class II d8.45b1): marker via orthology, IEA based on HLA-DRB1 (Hsa)
- mhc2dab (major histocompatibility complex class II DAB gene): marker via orthology, IEA based on HLA-DRB1 (Hsa)
- mhc2dbb (major histocompatibility complex class II DBB gene): marker via orthology, IEA based on HLA-DRB1 (Hsa)
- mhc2dcb (major histocompatibility complex class II DCB gene): marker via orthology, IEA based on HLA-DRB1 (Hsa)
- mhc2dga (major histocompatibility complex class II DGA gene): marker via orthology, IEA based on HLA-DRA (Hsa)
- mhc2dgb (major histocompatibility complex class II DGB gene): marker via orthology, IEA based on HLA-DRB1 (Hsa)
- mif (macrophage migration inhibitory factor): implicated via orthology, IEA based on Mif (Rno)
- mt-nd1 (NADH dehydrogenase 1, mitochondrial): implicated via orthology, IEA based on MT-ND1 (Hsa)
- nfkbiab (nuclear factor of kappa light polypeptide gene enhancer in B-cells inhibitor, alpha b): marker via orthology, IEA based on Nfkbia (Rno)
- nos2a (nitric oxide synthase 2a, inducible): implicated via orthology, IEA based on Nos2 (Rno)
- nos2b (nitric oxide synthase 2b, inducible): implicated via orthology, IEA based on Nos2 (Rno)
- nppc (natriuretic peptide C): marker via orthology, IEA based on NPPC (Hsa)
- proca (protein C (inactivator of coagulation factors Va and VIIIa), a): implicated via orthology, IEA based on PROC (Hsa)
- ptx3a (pentraxin 3, long a): marker via orthology, IEA based on PTX3 (Hsa)
- ptx3b (pentraxin 3, long b): marker via orthology, IEA based on PTX3 (Hsa)
- ren (renin): marker via orthology, IEA based on REN (Hsa)
- sele (selectin E): marker via orthology, IEA based on Sell (Rno)
- serpinc1 (serpin peptidase inhibitor, clade C (antithrombin), member 1): implicated via orthology, IEA based on SERPINC1 (Hsa)
- serpine1 (serpin peptidase inhibitor, clade E (nexin, plasminogen activator inhibitor type 1), member 1): implicated via orthology, IEA based on SERPINE1 (Hsa)
- serpinf1 (serpin peptidase inhibitor, clade F (alpha-2 antiplasmin, pigment epithelium derived factor), member 1): marker via orthology, IEA based on SERPINF1 (Hsa)
- serping1 (serpin peptidase inhibitor, clade G (C1 inhibitor), member 1): implicated via orthology, IEA based on SERPING1 (Hsa)
- sftpba (surfactant protein Ba): implicated via orthology, IEA based on SFTPB (Hsa)
- sftpbb (surfactant protein Bb): implicated via orthology, IEA based on SFTPB (Hsa)
- si:busm1-194e12.8 (si:busm1-194e12.8): marker via orthology, IEA based on HLA-DRA (Hsa)
- si:ch211-241b2.5 (si:ch211-241b2.5): marker via orthology, IEA based on CD274 (Hsa)
- tbxa2r (thromboxane A2 receptor): implicated via orthology, IEA based on Tbxa2r (Rno)
- tfpia (tissue factor pathway inhibitor a): implicated via orthology, IEA based on TFPI (Hsa)
- thpo (thrombopoietin): marker via orthology, IEA based on THPO (Hsa)
- tnfa (tumor necrosis factor a (TNF superfamily, member 2)): marker via orthology, IEA based on Tnf (Rno)
- zgc:123107 (zgc:123107): marker via orthology, IEA based on HLA-DRA (Hsa)

Identifier: DOID:14115
Synonyms: toxic shock; toxic shock syndromes; TSS
Parent terms: is a commensal bacterial infectious disease; is a Sepsis
